Organism: Mus musculus
Source: UniBind robust binding sites (part 4 of 5)
Method: ChIP-seq peaks with a well-placed motif match, within 1000 bases of a transcription start site; from most of the collection's experiments

Genes with a site, most supported first, continued:
Foxc1, Serpinb6b, Serpinb9, 1110046J04Rik, Nqo2, Bphl, Gm47065, Tubb2b, ENSMUSG00000113883, Slc22a23, Pxdc1, Gm15908, Nrn1, Ly86, ENSMUSG00000100760, Gm29458, Ssr1, Dsp, ENSMUSG00000103789, Snrnp48, ENSMUSG00000114638, Gm47061, Tfap2a, Gm26688, Gcnt2,
ENSMUSG00000114662, Tmem14c, Gm48570, ENSMUSG00000100071, Hivep1, Gfod1, Rnf182, 5033430I15Rik, Rbm24, Gm47523, Fam8a1, Nup153, Kif13a, Gm37238, Phf2, ENSMUSG00000086889, Fgd3, Bicd2, Fbxw17, Gm32834, Shc3, Gm22806, Secisbp2, Diras2, Auh,
Drd1, Sfxn1, Hrh2, Cltb, Gprin1, Unc5a, Uimc1, Zfp346, Fgfr4, Rab24, Mxd3, Lman2, Rgs14, Grk6, Prr7, Dok3, Txndc15, Pcbd2, Slc25a48, Klhl3, Idnk, Gm48295, Qng1, ENSMUSG00000021557, ENSMUSG00000114526,
Gm46419, Dapk1, Gm49393, Gm3325, Gm49359, Zfp934, Platr25, ENSMUSG00000096098, Fbp1, Ptch1, Ctsl, ENSMUSG00000110393, Zfp369, Uqcrb, Ramacl, Gm28557, Zfp455, Zfp457, Gm17039, Gm28044, Zfp953, Zfp456, Gm28041, Zfp429, Zfp459,
Zfp58, Zfp729b, Zfp273, Fastkd3, Mtrr, Tppp, Gm15912, Exoc3, Pdcd6, Sdha, Ccdc127, ENSMUSG00000112964, Glrx, Rhobtb3, Gpr150, Mctp1, Slf1, 2210408I21Rik, Nr2f1, Nr2f1os, ENSMUSG00000114554, Adgrv1, Cetn3, ENSMUSG00000097793, Mir3961,
Mef2c, Gm55122, Mir9-2, ENSMUSG00000102969, Cox7c, Hapln1, Vcan, Tmem167, Xrcc4, Atg10, Msh3, Dhfr, ENSMUSG00000090907, Fam151b, A630019I02Rik, Homer1, Jmy, Lhfpl2, Wdr41, Pde8b, Aggf1, Crhbp, F2rl1, ENSMUSG00000113631, F2rl2,
Iqgap2, Poc5, Fam169a, Gfm2, Nsa2, Hexb, Ankra2, Utp15, Mccc2, Serf1, ENSMUSG00000097022, Smn1, Ocln, Ccdc125, Cenph, Slc30a5, Gm29502, Gm47533, Gm41043, Cd180, Srek1, Adamts6, Cwc27, Srek1ip1, Shisal2b,
ENSMUSG00000042590, Zswim6, Gm15288, ENSMUSG00000085204, Plpp1, Mcidas, Snx18, Mocs2, Isl1, Emb, Gm17509, Hcn1, Mrps30, ENSMUSG00000097411, Tmem267, 3110070M22Rik, Hmgcs1, Nim1k, ENSMUSG00000114369, Zbtb35, Tcstv4, Gm10406, Flnb, Dnase1l3, Pdhb,
Cfap20dc, 4930455B14Rik, ENSMUSG00000089785, Gm48860, Slc4a7, ENSMUSG00000114586, Gm48163, Thrb, Gm7084, Ube2e2, Gm48781, Nid2, Rtraf, ENSMUSG00000114937, Sec24c, Plau, Lrmda, Polr3a, Rps24, ENSMUSG00000114288, Zmiz1, Gm47920, Gm47921, Ppif, Anxa11,
Slmap, Arf4, ENSMUSG00000090861, Gm49616, Tasor, Actr8, Il17rb, Chdh, Gm18760, Cacna1d, Tkt, Rft1, Stimate, Glt8d1, Spcs1, Gnl3, Uqcc5, Nt5dc2, Eaf1, Mettl6, Dph3, Oxnad1, Arhgap22, ENSMUSG00000115745, Glud1,
Shld2, Gm17110, Ldb3, Tspan14, Prxl2a, Dydc1, Ptger2, Gm49364, Gm49180, Cdkn3, Cnih1, Gm48933, Gm49134, Gch1, Wdhd1, Socs4, Gm49150, Lgals3, Dlgap5, Fbxo34, Atg14, Gm49310, Tmem260, Gm37194, Klhl33,
Osgep, Apex1, ENSMUSG00000115312, Rnase6, Mettl17, Ndrg2, Arhgef40, Gm49086, Gm49256, Hnrnpc, Supt16, ENSMUSG00000097533, Trav11n, Dad1, 4931414P19Rik, Mir686, Cdh24, Gm17606, Cebpe, Bcl2l2, Gm20521, Pabpn1, Ap1g2, Dhrs4, Dcaf11,
ENSMUSG00000053588, Psme1, Rnf31, Psme2, Irf9, Sdr39u1, Pspc1, 2410022M11Rik, Gja3, Gjb2, Eef1akmt1, 1700039M10Rik, Sap18, Mir3077, Fgf9, Rcbtb1, Shisa2, Nup58, Mipep, Mipepos, Tnfrsf19, ENSMUSG00000115627, Sacs, Spryd7, Trim13,
Gm37820, Rnaseh2b, Ints6, Neil2, Blk, Fam167a, Xkr6, Pinx1, Mir124a-1hg, Kif13b, Fzd3, Zfp395, Gm48449, Elp3, Pbk, Trim35, 1700001G11Rik, Adra1a, ENSMUSG00000057913, Ebf2, ENSMUSG00000093744, ENSMUSG00000114621, Nefm, R3hcc1, Chmp7,
Tnfrsf10b, Rhobtb2, Egr3, Pdlim2, Sorbs3, Gm49417, Ppp3cc, Hr, Fhip2b, Dmtn, Xpo7, Dok2, Gm49293, Lpar6, Rb1, Sucla2, Lrch1, Lcp1, Slc25a30, Gm48931, Snora31, Gtf2f2, Gpalpp1, Nufip1, Serp2,
Ccdc122, Lacc1, Enox1, Dnajc15, Epsti1, Akap11, Vwa8, Zfp957, Naa16, Kbtbd6, Wbp4, Tdrd3, Dach1, Bora, Mzt1, Tbc1d4, Commd6, ENSMUSG00000115435, Cln5, Ednrb, Rbm26, Trim52, Sox21, Sox21os1, Cldn10,
Mbnl2, Rap2a, Gm9395, Ubac2, ENSMUSG00000102112, Gpr183, ENSMUSG00000085615, Clybl, Gm5089, Zic5, Pcca, Gm54621, Ghr, Rpl37, Prkaa1, Dab2, Fyb1, Rictor, Lifr, Nup155, Cplane1, Nipbl, Nadk2, Spef2, Prlr,
Dnajc21, Brix1, Rad1, Basp1, Gm5468, Fbxl7, Ank, Gm49300, Ropn1l, Gm49208, Cct5, Atpsckmt, Cpq, Laptm4b, Matn2, Erich5, Nipal2, Osr2, Fbxo43, Polr2k, Spag1, ENSMUSG00000115811, Ywhaz, Ncald, Oxr1,
ENSMUSG00000097232, Pkhd1l1, Rad21, Med30, Ccn3, Taf2, Deptor, Sntb1, Zhx2, Zhx1, Gm29394, Fam91a1, ENSMUSG00000116498, Pvt1, ENSMUSG00000098998, ENSMUSG00000098308, Adcy8, ENSMUSG00000072541, Gm21961, Efr3a, Dnaaf11, Sla, Zfat, ENSMUSG00000093387, Peg13,
Ago2, Adgrb1, ENSMUSG00000093340, Them6, ENSMUSG00000101132, Gm37042, Rhpn1, Pycr3, Gfus, Sack1h, Iqank1, Eppk1, Parp10, Maf1, Hsf1, Bop1, Catsperq, Adck5, Slc39a4, Vps28, Gpt, Lrrc14, Recql4, C030006K11Rik, Rpl8,
Zfp647, Rbfox2, Myh9, Eif3d, Cacng2, ENSMUSG00000092375, Ncf4, Tst, Mpst, Gm36738, Nol12, H1f0, Gm49544, Gcat, Galr3, Ankrd54, Pla2g6, Maff, Tmem184b, Kdelr3, Cby1, Fam227a, Gm16575, Sun2, Gm16576,
Nptxr, Apobec3, Cbx7, ENSMUSG00000116125, Pdgfb, Tab1, Mief1, Atf4, Rps19bp1, Sack1f, Mrtfa, 4930483J18Rik, Ep300, ENSMUSG00000080527, ENSMUSG00000103520, Rangap1, Gm17597, Aco2, Phf5a, Snu13, Mei1, Shisa8, Gm49503, Septin3, n-R5s41,
Ndufa6, Tcf20, Nfam1, Serhl, Cyb5r3, Gm49463, A4galt, Arfgap3, Mcat, Scube1, Sult4a1, Pnpla3, Mir6392, Samm50, Parvg, ENSMUSG00000116409, Arhgap8, Gm20556, Nup50, Fbln1, Wnt7b, Pkdrej, Ttc38, Gramd4, Cerk,
ENSMUSG00000086424, Tbc1d22a, ENSMUSG00000093394, Panx2, Trabd, 1810021B22Rik, Tubgcp6, Tymp, C230037L18Rik, Alg10, Mir7648, Gxylt1, ENSMUSG00000116190, 9430014N10Rik, Pus7l, Irak4, Twf1, Tmem117, Nell2, 4833422M21Rik, Scaf11, Gm38144, ENSMUSG00000087397, Slc48a1, Col2a1,
Kansl2, Cacnb3, Ddx23, Rnd1, Fkbp11, Wnt10b, Ddn, Gm49437, ENSMUSG00000116506, Lmbr1l, Tuba1a, Gm49450, 4930578M01Rik, Troap, Gm34284, Spats2, Bcdin3d, Smarcd1, Gm16537, Cox14, Lima1, Gm49494, Csrnp2, Dazap2, ENSMUSG00000097093,
Acvr1b, AU021063, Atg101, Spryd3, Soat2, Itgb7, Rarg, Slc61a1, Espl1, Gm49479, Pfdn5, Aaas, Gm36246, Sp1, Tarbp2, ENSMUSG00000052414, Atf7, Calcoco1, Hoxc10, Hnrnpa1, Nfe2, Zfp174, ENSMUSG00000005983, Ift38, ENSMUSG00000103481,
Adcy9, Vasn, Coro7, Nmral1, Ubald1, Nudt16l1, Gm16861, Ppl, Nagpa, Alg1, Abat, Usp7, Hapstr1, Nubp1, Dexi, ENSMUSG00000087384, Tnp2, Txndc11, ENSMUSG00000076258, Snx29, Gm15897, Cpped1, Parn, A930007A09Rik, Mir484,
Cep20, Ube2v2, Mzt2, Spidr, Yars2, Dnm1l, Ppm1f, Ypel1, Ppil2, Ube2l3, Thap7, Gm49785, P2rx6, Lrrc74b, Slc7a4, Ccdc74a, Med15, Klhl22, ENSMUSG00000116777, Fam246a, Dgcr2, Gm20518, Ess2, AA914427, Slc25a1,
Dgcr6, Prodh, Zdhhc8, Ranbp1, Trmt2a, Dgcr8, Tango2, Arvcf, Comt, Txnrd2, Gnb1l, Rtl10, Septin5, Cdc45, Ufd1, 2510002D24Rik, Gm28539, Hira, Mrpl40, Iglj3, Iglj3p, Gm43388, Iglv3, A930003A15Rik, ENSMUSG00000099233,
Gm49598, Klhl24, Map6d1, ENSMUSG00000116913, Parl, Eif2b5, Vwa5b2, Gm49748, Camk2n2, Eif4g1, Fam131a, Clcn2, Polr2h, Chrd, 2510009E07Rik, Tmem41a, Senp2, Igf2bp2, Tra2b, Etv5, Eif4a2, C730014E05Rik, St6gal1, BC106179, Gm31814,
Lpp, A230028O05Rik, Il1rap, Gmnc, Ccdc50, Gm26569, 9030404E10Rik, Tmem44, Lsg1, Fam43a, Gm49756, ENSMUSG00000116946, Ppp1r2, Gm46560, Senp5, Pigx, Cep19, Nrros, Wdr53, Fbxo45, Ubxn7, Tnk2, Lrch3, Snx4, Zfp148,
1700007L15Rik, Umps, Gm15829, Kalrn, Hacd2, ENSMUSG00000116840, Sec22a, Pdia5, Slc49a4, Parp9, Wdr5b, Cd86, Ildr1, Polq, Lrrc58, Cox17, ENSMUSG00000095464, Adprh, ENSMUSG00000097576, Cd80, Tmem39a, B4galt4, Tigit, Gm49734, Usf3,
Sidt1, Spice1, Cfap44, Boc, Mir3081, Ccdc80, ENSMUSG00000062284, Cd200, Phldb2, Bbx, Nfkbiz, Pcnp, Senp7, Tomm70a, Tbc1d23, Dcbld2, ENSMUSG00000086827, St3gal6, 1700022E09Rik, Crybg3, Pros1, Vgll3, Gbe1, Rbm11, Nrip1,
Usp25, Gm5675, Cxadr, Btg3, Ncam2, Gm6032, Mir155, Mrpl39, Jam2, Gabpa, Atp5pf, Ltn1, Rwdd2b, Bach1, Krtap19-9b, Tiam1, Gm49704, Eva1c, Gm49727, Ifnar2, ENSMUSG00000116782, Son, Gart, Donson, Gm10785,
Itsn1, Cryzl1, Atp5po, ENSMUSG00000087190, ENSMUSG00000051297, Setd4, Cbr1, Cbr3, ENSMUSG00000097768, Morc3, ENSMUSG00000116927, Sim2, Hlcs, ENSMUSG00000089814, Pigp, Ttc3, Dyrk1a, Ets2, Gm6599, Psmg1, Brwd1, ENSMUSG00000117289, Hmgn1, Lca5l, Fam3b,
Prdm15, C2cd2, A630089N07Rik, ENSMUSG00000023795, Scaf8, Gm21926, Gm49797, Tiam2, Snx9, Serac1, Gtf2h5, Dynlt1a, Dynlt1b, Tagap1, ENSMUSG00000023809, Fndc1, Sft2d1, 4930506C21Rik, Gm49987, Prr18, T2, Pde10a, Qki, Gm24794, Slc22a3,
ENSMUSG00000089525, Mrpl18, Tcp1, Acat2, Sod2, Dact2, Gm34510, Phf10, Fam120b, Tbp, Pdcd2, Gm7177, Riok2, Gm53028, Lnpep, Mir99b, Mir125a, Spaca6, ENSMUSG00000092799, Mirlet7e, Zfp160, Zfp677, Zfp948, Zfp820, Zfp995,
Zfp943, Zfp942, Gm7072, ENSMUSG00000098164, Zfp40, Zfp13, Mmp25, Bicdl2, Hcfc1r1, Thoc6, Tnfrsf12a, Paqr4, Kremen2, Flywch1, Gm16275, Elob, Prss30, Kctd5, Tbc1d24, Tedc2, Mir6965, Abca3, Abca17, Eci1, E4f1,
Mlst8, Caskin1, Rab26, ENSMUSG00000117423, Noxo1, Gfer, Rpl3l, Msrb1, Hs3st6, Meiob, Igfals, Nme3, Jpt2, Uqcc4, Lmf1, Gng13, Chtf18, Rpusd1, Haghl, Gm50367, Wdr24, Rhot2, Gm16278, Pigq, Decr2,
Arhgdig, Rgs11, Luc7l, Neurl1b, ENSMUSG00000118107, Atp6v0e, Crebrf, Bnip1, Kifc5b, Cuta, Zbtb9, Gm50253, Ggnbp1, Bak1, Uqcc2, Hmga1, Gm49774, Smim29, ENSMUSG00000116884, Nudt3, Gm49741, Rps10, ENSMUSG00000087387, Gm49804, Pacsin1,
Ilrun, Snrpc, Bltp3a, Taf11, Gm49801, Anks1, Tcp11, Gm50238, Zfp523, ENSMUSG00000117171, Def6, Gm49874, ENSMUSG00000002250, Rpl10a, Gm49889, Tead3, Fkbp5, ENSMUSG00000066170, ENSMUSG00000097714, Lhfpl5, Srpk1, Mapk14, Kctd20, ENSMUSG00000117080, Stk38,
ENSMUSG00000117007, Cpne5, Mtch1, Pim1, Gm26885, Cmtr1, Gm50017, Glp1r, Abcg1, Tff1, Rsph1, ENSMUSG00000013562, Pknox1, ENSMUSG00000093323, Cbs, Hsf2bp, Rrp1b, ENSMUSG00000097305, Notch3, Akap8, Cyp4f17, Zfp871, ENSMUSG00000091968, Cyp4f13, Cyp4f41-ps,
Zfp472, Zfp952, Zfp81, Adamts10, Myo1f, Hnrnpm, Marchf2, Rab11b, ENSMUSG00000090952, Angptl4, Ndufa7, Rps28, Cd320, Daxx, BC051226, Zbtb22, Tapbp, Gm19412, Rgl2, B3galt4, Rps18, Vps52, H2-K2, H2-K1, Ring1,
Mir219a-1, Gm26940, Mir219c, Hsd17b8, Slc39a7, Rxrb, Gm20427, Brd2, H2-DMb2, Tap1, Psmb9, Tap2, Gm20496, H2-Ab1, ENSMUSG00000083522, Tsbp1, ENSMUSG00000082103, Pbx2, Rnf5, Agpat1, Fkbpl, Gm20461, Dxo, Whr1, Nelfe,
Skic2, Zbtb12, Ehmt2, Neu1, 1110038B12Rik, Gm25744, Lsm2, ENSMUSG00000073415, Vars1, Sapcd1, Msh5, ENSMUSG00000096022, Clic1, Ddah2, Abhd16a, Csnk2b, Gpank1, D17H6S53E, Gm20522, Bag6, Prrc2a, Gm17705, Ltb, Mir6973a, Lta,
Mir6974, Atp6v1g2, Nfkbil1, Ddx39b, Gm22589, H2-D1, H2-Q4, ENSMUSG00000079505, H2-Q10, Vars2, Gtf2h4, Ddr1, Flot1, Mdc1, Nrm, Ppp1r18, Dhx16, 2310061I04Rik, Gm16279, Mrps18b, Ppp1r10, Mir1894, Abcf1, Gnl1, Prr3,
H2-T24, H2-T23, 2410017I17Rik, H2-T7, H2-T5, Gm20478, ENSMUSG00000092374, ENSMUSG00000092240, ENSMUSG00000092612, Gm29402, Rpp21, Trim39, Trim26, Ppp1r11, Polr1has, Polr1h, ENSMUSG00000106106, ENSMUSG00000118642, Enpp5, Enpp4, Cdc5l, B230354K17Rik, Spats1, Tmem151b, Nfkbie,
Slc29a1, Mymx, 1600014C23Rik, F630040K05Rik, Gm35692, Vegfa, Rsph9, Mad2l1bp, Gtpbp2, Polh, Xpo5, Polr1c, Yipf3, Tjap1, Dlk2, Ttbk1, Dnph1, Cul9, Ptk7, Mrpl2, Klc4, Rrp36, Mea1, Klhdc3, Gnmt,
Trerf1, ENSMUSG00000096361, Taf8, Gm20517, Bysl, Med20, Tomm6, Tomm6os, Frs3, Gm21981, Mdfi, Gm15556, Nfya, Oard1, Gm20540, Dazl, Tbc1d5, Rab5a, Kat2b, Pot1b, Zfp119a, Zfp959, Zfp119b, Ebi3, Yju2,
Gm16712, Sh3gl1, Chaf1a, Ubxn6, Hdgfl2, Plin5, Tnfaip8l1, Ptprs, Rpl36, Lonp1, Ndufa11, Mllt1, Clpp, Crb3, Cd70, Gpr108, Pja2, Man2a1, Tmem232, ENSMUSG00000117335, Ankrd12, Washc1, Rab12, Tmem200c, Gm38593,
ENSMUSG00000117069, Akain1, ENSMUSG00000096988, ENSMUSG00000097282, Gm9320, Myl12a, Gm49909, Emilin2, Spdya, Wdr43, ENSMUSG00000117637, Alk, Lbh, Lclat1, Galnt14, Ehd3, Gm4948, Gm9316, Memo1, Dpy30, Birc6, Ttc27, Rasgrp3, Heatr5b, Gpatch11,
Cebpzos, Atl2, Hnrnpll, Galm, Gemin6, ENSMUSG00000117375, Map4k3, ENSMUSG00000054957, Tmem178, Mta3, ENSMUSG00000117446, ENSMUSG00000117393, Dync2li1, Gm49969, Srbd1, Prkce, Calm2, ENSMUSG00000117414, Fbxo11, Foxn2, Ppp1r21, Gtf2a1l, Crem, Gm6225, Cul2,
Gm7400, Mpp7, Wac, ENSMUSG00000117505, Ccny, Greb1l, Snrpd1, Rbbp8, Gm50069, Gm49968, Npc1, Ankrd29, Gm50063, Gm49970, Impact, ENSMUSG00000117536, Zfp521, Taf4b, Trappc8, Rnf138, Klhl14, Zscan30, Zfp35, Ino80c, Rmp24,
Rprd1a, Slc25a46, ENSMUSG00000092124, Sap130, Ammecr1l, Polr2d, Gm26533, Lims2, Ercc3, Bin1, ENSMUSG00000097413, Gypc, Wdr36, Camk4, ENSMUSG00000097710, Nrep, Gm10549, Epb41l4aos, Gm23639, Gm10548, Wnt8a, Nme5, Brd8, Kif20a, Cdc25c,
ENSMUSG00000097755, Egr1, Etf1, ENSMUSG00000088059, Mir1949, Matr3, Mzb1, Spata24, Gm50318, Dnajc18, ENSMUSG00000091842, Cxxc5, Gm41693, ENSMUSG00000118358, C330008A17Rik, Nrg2, Hbegf, Ndufa2, Ik, ENSMUSG00000065145, Taf7, Gm38182, Gm29994, Spry4, ENSMUSG00000118257,
Gm15334, Prelid2, Rbm27, Gm4013, Dcp2, Kcnn2, ENSMUSG00000118074, Ccdc112, Tmed7, Eif1a, Dtwd2, Gm16283, Snx2, Csnk1g3, C330018D20Rik, Chsy3, Iigp1, Dctn4, Ndst1, Cd74, Mir5107, Camk2a, Hmgxb3, ENSMUSG00000093026, Mir378a,
Ppargc1b, Arhgef37, Fbxo38, Spink10, Apcdd1, Gm50128, Nedd4l, ENSMUSG00000114210, Oacyl, Lman1, Pmaip1, Gnal, Afg3l2, Spire1, Psmg2, Cep76, Cep192, 4930549G23Rik, ENSMUSG00000117889, Mex3c, Smad4, Mapk4, Gm9925, Myo5b, Gm20544,
Ctif, Zbtb7c, Smad2, Ier3ip1, ENSMUSG00000117732, Pias2, Ark2n, ENSMUSG00000056682, Atp5f1a, Pard6g, Hsbp1l1, ENSMUSG00000097593, Gm27239, Galr1, Zfp516, Tshz1, Ptgr3, Zfp407, Cyb5a, Timm21, Fbxo15, Rttn, Mir6359, Cd226, Gm45871,
ENSMUSG00000109923, Tesmin, Gal, Ppp6r3, Lrp5, 1810055G02Rik, Gm36608, Kmt5b, ENSMUSG00000082848, Ndufs8, Ndufv1, Cdk2ap2, Pitpnm1, Aip, Ptprcap, Rps6kb2, ENSMUSG00000097233, Tbc1d10c, Ppp1ca, Gm50251, Gm50230, Rad9a, Gm30082, Clcf1, ENSMUSG00000093346,
ENSMUSG00000117873, Pold4, Ssh3, Grk2, 2010003K11Rik, Lrfn4, Rbm4b, Actn3, Bbs1, Gm54420, Slc29a2, Cd248, LOC132660285, Yif1a, Rab1b, Pacs1, ENSMUSG00000118263, Cst6, Sart1, ENSMUSG00000117959, 4930481A15Rik, Drap1, AI837181, Fosl1, Fibp,
Efemp2, ENSMUSG00000117966, Cfl1, Ovol1, ENSMUSG00000117861, Ehbp1l1, Gm16538, Znrd2, Gm50387, Scyl1, ENSMUSG00000098462, Frmd8, Capn1, Znhit2, Tm7sf2, Cdca5, Zfpl1, Sac3d1, Arl2, Ehd1, Gm14963, Gm50198, Men1, Map4k2, Sf1,
ENSMUSG00000079467, Mir5046, Gm53015, Ccdc88b, Kcnk4, Fkbp2, Nudt22, Trpt1, Otub1, Naa40, Spindoc, ENSMUSG00000099923, Atl3, Plaat5, Gm25894, Nxf1, Tmem223, Hnrnpul2, Ttc9c, Ubxn1, Ganab, Eml3, Rom1, Asrgl1, ENSMUSG00000024658,
Gm50324, Gm50345, Fads3, Fads2, Fads1, ENSMUSG00000064032, Fen1, Tmem258, Myrf, Lrrc10b, Sdhaf2, Cpsf7, Tmem138, Cyb561a3, A430093F15Rik, Slc15a3, Tmem132a, Ptgdr2, Ccdc86, Gm336, Ms4a1, Gm28935, Ms4a4b, ENSMUSG00000099757, Gm8369,
Ms4a6b, ENSMUSG00000100529, Patl1, ENSMUSG00000086213, Gna14, Gm50277, Trpm6, Zfand5, 1110059E24Rik, Abhd17b, Smc5, Ptar1, Fxn, Pip5k1b, ENSMUSG00000117979, Kank1, Dmrt1, Smarca2, Pum3, Slc1a1, Plpp6, Spata6l, Cd274, Ric1, Mir3970,
Ankrd22, Ch25h, Gm26902, Ifit2, Ifit3, Slc16a12, Pank1, ENSMUSG00000087783, Hectd2, Ppp1r3c, Tnks2, Btaf1, Marchf5, Cpeb3, Kif11, Exoc6, Cyp26a1, Ffar4, Lgi1, Pdlim1, Gm27042, Tctn3, Entpd1, Tll2, Frat2,
Pgam1, Pi4k2a, Gm6937, Crtac1, Got1, Slc25a28, BC037704, Cutc, Cox15, Erlin1, Ndufb8, 1700039E22Rik, Mrpl43, Twnk, Lbx1, ENSMUSG00000100417, Btrc, ENSMUSG00000114673, Poll, Dpcd, Fgf8, Oga, Kcnip2, Armh3, 4930505N22Rik,
Hps6, Ldb1, Nolc1, Gbf1, Cuedc2, Actr1a, Sufu, Trim8, Arl3, Sfxn2, Ina, Pcgf6, Calhm2, Calhm1, Calhm3, Neurl1a, Stn1, Slk, ENSMUSG00000092966, Itprip, Cfap58, ENSMUSG00000118369, Smc3, Gm50402, Rbm20,
Gm16298, Gm16299, Pdcd4, Zdhhc6, Vti1a, Casp7, Adrb1, ENSMUSG00000067063, Vwa2, Afap1l2, Fhip2a, B230217O12Rik, Gfra1, Hspa12a, Slc18a2, Gm29261, Pdzd8, Emx2, Emx2os, Sfxn4, Grk5, Csf2ra, Cdnf, Msantd7, Hspa14,
Gm13183, Prpf18, Bend7, Sephs1, Phyh, ENSMUSG00000086430, Ccdc3, Nudt5, Cdc123, Dhtkd1, Upf2, Proser2, Echdc3, Gm13220, Gata3, ENSMUSG00000025783, Gata3un, Atp5f1c, Kin, Gm36932, Gm37520, Gm37851, Rbm17, Gm17490, Gm37881,
Il15ra, Mindy3, Pter, C1ql3, Trdmt1, Cacnb2, ENSMUSG00000075525, ENSMUSG00000086340, Mllt10, ENSMUSG00000081619, Bmi1, Spag6, 4930426L09Rik, Pip4k2a, Otud1, Arhgap21, Gm13375, Enkur, Thnsl1, Gpr158, Gm13327, Arrdc1, Zmynd19, Dph7, Nrarp,
Tor4a, Nelfb, Cysrt1, Man1b1, Sapcd2, Entpd2, Fut7, Ajm1, Bmyc, Camsap1, Nacc2, Gpsm1, Inpp5e, Sec16a, 0610009E02Rik, Notch1, Snora43, Surf2, Surf1, Cacfd1, Adamtsl2, Brd3os, Brd3, Olfm1, Ppp1r26,
Pierce1, Gtf3c5, Ak8, Spaca9, Ddx31, Gtf3c4, Cfap77, Ntng2, 6530402F18Rik, Urm1, Mir219a-2, Mir219b, Odf2, Dync2i2, Pkn3, Spout1, Phyhd1, Dolpp1, Ier5l, 1700001O22Rik, Ntmt1, Tor1a, Ncs1, Mir6998, Prdm12,
ENSMUSG00000085224, Gm13427, LOC139307843, Qrfp, Fibcd1, Nup214, ENSMUSG00000090157, ENSMUSG00000050592, Prrc2b, Dnm1, Gm37169, Dpm2, St6galnac6, Eng, Tor2a, Lrsam1, Rpl12, Snora65, Angptl2, Zbtb34, Zbtb43, Lmx1b, Mvb12b, Pbx3, Fbxw2,
Psmd5, Cntrl, Stom, Ttll11, Lhx6, Pdcl, Rc3h2, Rabgap1, Lhx2, Gm27197, ENSMUSG00000108210, Nr5a1, ENSMUSG00000087164, ENSMUSG00000085201, Nr6a1, Olfml2a, Wdr38, ENSMUSG00000085755, Arpc5l, Golga1, ENSMUSG00000098566, Kif5c, Rbm43, Nmi, Fmnl2,
Gpd2, ENSMUSG00000054181, ENSMUSG00000053472, Gm13546, Acvr1c, Tanc1, Marchf7, Cd302, Pla2r1, ENSMUSG00000088340, Ifih1, Cobll1, ENSMUSG00000086881, Ttc21b, Cers6, Spc25, Dhrs9, Lrp2, Bbs5, Sp5, Erich2, Erich2os, Gad1, Gorasp2, Gm26558,
Dcaf17, Mettl8, Cybrd1, Dync1i2, Metap1d, Dlx2, Itga6, Map3k20, Cdca7, Sp3, Scrn3, Cirsr, Gpr155, ENSMUSG00000087176, Wipf1, Gm13708, Chn1, Atf2, Hoxd11, Hoxd8, ENSMUSG00000085015, Hoxd1, ENSMUSG00000082152, Hnrnpa3, Gm24574,
Nfe2l2, E030042O20Rik, Agps, Ift70b, Ift70a1, Fkbp7, Plekha3, Ube2e3, Dnajc10, Nckap1, Dusp19, Gm13686, Itgav, Zswim2, Slc43a3, Fnbp4, Agbl2, Psmc3, Gm13778, Acp2, ENSMUSG00000086206, Ddb2, Pacsin3, Cstpp1, Ambra1,
ENSMUSG00000075036, Mdk, Mir6999, Phf21a, Large2, Mapk8ip1, Slc35c1, ENSMUSG00000085261, Syt13, 4631405J19Rik, Tspan18, Cd82, Gm13889, Alkbh3os1, Alkbh3, Ttc17, 2810002D19Rik, ENSMUSG00000083204, Gm24318, Ldlrad3, Trim44, Fjx1, Pamr1, Apip, Pdhx,
Gm13996, Abtb2, Fbxo3, 4931422A03Rik, Cd59b, A930018P22Rik, Hipk3, Qser1, Wt1, Wt1os, ENSMUSG00000098459, Mpped2, Lin7c, Ccdc34, Nop10, Arhgap11a, Zfp770, Dph6, Gm13972, ENSMUSG00000099470, Spred1, Fam98b, Fsip1, Eif2ak4, Srp14,
Pak6, Ankrd63, Knstrn, Bahd1, Chst14, Ccdc32, Rpusd2, Dnajc17, Zfyve19, Spint1, Chp1, Exd1, Nusap1, Oip5, Rpap1, Gm28042, ENSMUSG00000087458, Jmjd7, Tmem87a, Ganc, Capn3, Zfp106, Ubr1, Tmem62, ENSMUSG00000105465,
Snord3b-ps2, Ccndbp1, Mapda, Lcmt2, Trp53bp1, Gm14978, Ppip5k1, Hypk, Serinc4, Frmd5, Eif3j1, ENSMUSG00000104603, B2m, Duoxa2, Duox2, ENSMUSG00000081219, Sqor, Sema6d, ENSMUSG00000086416, Fbn1, Shc4, Eid1, Cops2, Atp8b4, Slc27a2,
Gabpb1, ENSMUSG00000098024, Usp8, Trpm7, Sppl2a, Ap4e1, Itpripl1, Snrnp200, 1810024B03Rik, Ciao1, Tmem127, Stard7, ENSMUSG00000103957, Astl, Kcnip3, Gm52974, Mrps5, Zfp661, Gm14009, Morrbid, Gm29010, Anapc1, Mertk, Zc3h6, Gm10762,
Polr1b, Chchd5, AI847159, Stk35, Nop56, Idh3b, Cenpb, Pank2, 5330413P13Rik, Prnp, Prn, Slc23a2, Gm14051, AU019990, Chgb, Mkks, Slx4ip, Gm56450, Ism1, ENSMUSG00000085071, Ndufaf5, Esf1, Macrod2, Pcsk2, Pcsk2os1,
Ovol2, ENSMUSG00000084837, Rbbp9, Smim26, Insm1, Ralgapa2, ENSMUSG00000086509, 6430503K07Rik, Nxt1, Napb, Zfp120, ENSMUSG00000082740, Cst7, Entpd6, Ninl, Sdcbp2, Slc52a3, Tcf15, Sox12, 6820408C15Rik, Zcchc3, ENSMUSG00000084935, H13, Id1, Tpx2,
Hck, Tm9sf4, Asxl1, 2500004C02Rik, Cdk5rap1, Cbfa2t2, 1700003F12Rik, Actl10, Necab3, Rpl5-ps2, Ahcy, ENSMUSG00000109877, Itch, Dynlrb1, Ncoa6, Acss2, Mmp24, Cep250, Epb41l1, Gm14169, Rab5if, 5430405H02Rik, Sla2, Rbl1, Blcap,
Ctnnbl1, Snhg17, Gm14204, Slc32a1, Actr5, Dhx35, Gm14221, Top1, Plcg1, Lpin3, Gm16751, Emilin3, Ptprt, 9430021M05Rik, Srsf6, L3mbtl1, Mybl2, Gm11454, Tox2, Pkig, Ada, Tomm34, Stk4, Slpi, Ube2c,
ENSMUSG00000086453, Zswim1, Cdh22, Znfx1, Zfas1, Gm25878, ENSMUSG00000098430, B4galt5, A530013C23Rik, ENSMUSG00000087648, Mocs3, Dpm1, ENSMUSG00000093752, Gm14261, Zfp64, Gm14250, Mims2, Tfap2c, Bmp7, Rae1, Gm20490, Ankrd60, Stx16, Nelfcd, Prelid3b,
Phactr3, Ppp1r3d, Fam217b, Gm17180, Hrh3, Lama5, Rps21, Mir3091, Cables2, Slco4a1, Mrgbp, Ogfr, Slc17a9, Mir124a-3, ENSMUSG00000098051, Srms, Helz2, Gm52976, Lime1, Prpf6, Sox18, Tcea2, Zc2hc1a, Zfp704, Pag1,
Snx16, Ca13, Crh, Hps3, Gyg1, Gm37136, Ect2, 1700125G22Rik, Tnfsf10, Tnik, Eif5a2, 1700112D23Rik, Rpl22l1, ENSMUSG00000103827, ENSMUSG00000065361, ENSMUSG00000102505, Actrt3, Pik3ca, Zfp639, Mfn1, Ndufb5, Mrpl47, Ttc14, ENSMUSG00000106584, Sox2,
Mccc1, Mccc1os, Exosc9, Bltp1, Il2, Cetn4, Bbs12, Gm43439, Spry1, Gm42922, Gm5148, Fat4, Intu, 6430590A07Rik, Larp1b, Jade1, ENSMUSG00000103843, Slc7a11, Mgarp, Ndufc1, Naa15, Gm38200, Setd7, Foxo1, Gm2447,
Gm30292, Cog6, Lhfpl6, Gm42901, Nhlrc3, Proser1, Ufm1, Supt20, Spart, Dclk1, Nbea, Commd2, Rnf13, Tsc22d2, Selenot, Erich6, Med12l, Gm43570, Gpr171, ENSMUSG00000036381, Mbnl1, Gm38326, ENSMUSG00000102564, B430305J03Rik, ENSMUSG00000103905,
Slc33a1, Gm26850, Gmps, Lekr1, Ccnl1, Gm37305, Mlf1, Gfm1, Rarres1, Mfsd1, ENSMUSG00000102677, Gm35584, Serpini1, Pdcd10, Golim4, Fstl5, Gm24150, Rapgef2, 6430573P05Rik, Fnip2, 4930589L23Rik, Etfdh, 4930579G24Rik, Gucy1b1, Gucy1a1,
Map9, Plrg1, Sfrp2, Tlr2, Tmem131l, Mnd1, Fhdc1, Tmem154, Fbxw7, Gatb, ENSMUSG00000085527, Rps3a1, Gm37933, Pear1, Prcc, Hdgf, Nes, Gpatch4, Naxe, Mef2d, 1700113A16Rik, ENSMUSG00000092876, Mir3093, Mir9-1, ENSMUSG00000096792,
ENSMUSG00000078691, Mir7011, Lmna, Gm37584, Mir1905, Ssr2, Khdc4, Gm43714, Syt11, ENSMUSG00000078684, Gon4l, Ash1l, Dap3, Fdps, ENSMUSG00000105204, Hcn3, Clk2, Entrep3, ENSMUSG00000086718, Thbs3, Muc1, Dpm3, Efna3, Efna4, ENSMUSG00000097004,
Gm15417, Flad1, Cks1b, Shc1, Pygo2, Pmvk, Ube2q1, 4632404H12Rik, She, Ltap1, Ubap2l, Gm53012, Slc39a1, Crtc2, ENSMUSG00000105350, Slc27a3, Chtop, S100a3, S100a4, S100a11, Rorc, Gm38411, Tdrkh, ENSMUSG00000097515, Gm42463,
Snx27, Gm15264, Zfp687, Tnfaip8l2, Gabpb2, Gm16740, Prune1, Mindy1, Golph3l, Gm42671, Mcl1, Adamtsl4, Tars2, Rprd2, Ca14, Anp32e, Sv2a, H2bc21, H3c15, H3c14, ENSMUSG00000095701, ENSMUSG00000097041, Polr3gl, Nudt17, Rnf115,
Polr3c, Bcl9, Chd1l, Gm43075, Prkab2, Sec22b, Gm15999, Gm5544, Gm42820, Hmgcs2, Phgdh, Wars2, Tbx15, Gdap2, Wdr3, Tent5c, ENSMUSG00000053957, Man1a2, Cd2, Gm42939, Atp1a1, Slc22a15, Gm42682, Dennd2c, Bcas2,
Syt6, Hipk1, Dclre1b, Ap4b1, Gm43064, Ptpn22, Phtf1, Phtf1os, ENSMUSG00000089999, St7l, Capza1, Ddx20, ENSMUSG00000104835, Cimap3, ENSMUSG00000106093, 2010016I18Rik, ENSMUSG00000050179, Kcna2, Lamtor5, Rbm15, Slc6a17, Strip1, ENSMUSG00000078604, Gstm5, 4933431E20Rik,
Gstm1, Ampd2, Gm12500, Atxn7l2, Sypl2, ENSMUSG00000105961, Cfap276, Elapor1, Gpsm2, Prpf38b, Henmt1, ENSMUSG00000051638, Eeig2, Vav3, Olfm3, S1pr1, Gm9889, Dph5, A930005H10Rik, Gm43106, Gm6649, ENSMUSG00000104607, Cdc14a, Gm26358, Sass6,
Trmt13, Agl, Ptbp2, Cnn3, Gm42928, Gm42929, F3, Gm43823, Abcd3, Gclm, Dnttip2, Snora24, ENSMUSG00000104960, Camk2d, Larp7, Zgrf1, Neurog2, Fam241a, Gm43824, Egf, Pla2g12a, Casp6, Mcub, Ostc, Rpl34,
Gm42997, Gm42449, Papss1, Aimp1, Tbck, Npnt, Ppa2, Gm43254, Tet2, Gm42567, Mir1895, ENSMUSG00000097911, Gm43402, Ppp3ca, ENSMUSG00000105325, H2az1, ENSMUSG00000105676, Trmt10a, Mttp, Tspan5, Rap1gds1, Stpg2, Gbp5, Gtf2b, Gm43445,
Selenof, Hs2st1, Odf2l, Ddah1, Syde2, Dnai3, Mcoln3, Mcoln2, Ctbs, Spata1, Gng5, ENSMUSG00000048652, Prkacb, Adgrl2, ENSMUSG00000105797, ENSMUSG00000084343, Gipc2, ENSMUSG00000097293, Nexn, Pigk, Msh4, Rabggtb, ENSMUSG00000065463, Gm43400, Slc44a5,
Lhx8, Cryz, Tyw3, Lrriq3, Fpgt, Ptger3, 1810013D15Rik, Cth, Wls, Lyn, Rps20, Gm24016, Plag1, Chchd7, Penk, ENSMUSG00000085996, Nsmaf, Tox, Gdf6, ENSMUSG00000106355, Ndufaf6, Virma, Rad54b, Pdp1, 1700123M08Rik,
Tmem67, Rbm12b2, Triqk, Decr1, Nbn, Rmdn1, Atp6v0d2, Ggh, Usp45, Pnisr, Coq3, Faxc, Fbxl4, Pou3f2, Mms22l, Klhl32, Ndufaf4, Epha7, ENSMUSG00000083872, ENSMUSG00000087049, Mdn1, Pm20d2, Srsf12, Pnrc1, Spaca1,
Akirin2, Slc35a1, Cfap206, Rigi, Topors, Aptx, Aqp3, Gm26049, Kif24, Nudt2, Fam219a, Dnai1, Dctn3, Arid3c, Sigmar1, Galt, Unc13b, Rusc2, Tesk1, Ccdc107, Rmrp, ENSMUSG00000087142, Tpm2, Tln1, Creb3,
Gba2, Rgp1, Npr2, ENSMUSG00000092675, Fam221b, Tmem8b, ENSMUSG00000099252, Ccin, Rnf38, ENSMUSG00000086211, Polr1e, Tomm5, Frmpd1, Slc25a51, Shb, ENSMUSG00000085876, Tdrd7, Tmod1, Foxe1, ENSMUSG00000087383, Trmo, Hemgn, Anp32b, Anks6, Galnt12

Transcription factor: Tfap4 (transcription factor AP4)
